Organism: Homo sapiens
Source: miEAA, GO Annotations indirect mature

microRNAs (49):
hsa-miR-130b-5p, hsa-miR-503-5p, hsa-miR-216b-5p, hsa-miR-193a-3p, hsa-miR-29b-2-5p, hsa-miR-4760-5p, hsa-miR-4443, hsa-miR-30a-3p, hsa-miR-8061, hsa-miR-6515-5p, hsa-miR-423-5p, hsa-miR-664a-3p, hsa-miR-545-3p, hsa-miR-193b-3p, hsa-let-7c-5p, hsa-miR-133b, hsa-miR-10b-5p, hsa-miR-664b-3p, hsa-miR-744-5p, hsa-miR-30d-3p, hsa-miR-16-5p, hsa-miR-3617-3p, hsa-miR-4659a-3p, hsa-miR-888-5p, hsa-miR-3613-3p,
hsa-miR-4753-3p, hsa-miR-372-5p, hsa-miR-30e-3p, hsa-miR-376a-5p, hsa-miR-4311, hsa-miR-9-5p, hsa-miR-7-5p, hsa-miR-6875-3p, hsa-miR-7154-3p, hsa-miR-548ap-3p, hsa-miR-579-3p, hsa-miR-5696, hsa-miR-30c-5p, hsa-miR-124-3p, hsa-miR-766-5p, hsa-miR-548t-3p, hsa-miR-4762-5p, hsa-miR-548aa, hsa-miR-765, hsa-miR-6794-3p, hsa-miR-6894-5p, hsa-miR-4659b-3p, hsa-miR-548p, hsa-miR-4524a-3p

microRNA set: nuclear cyclin-dependent protein kinase holoenzyme complex (GO:0019908)
